# Kleefstra syndrome

Organism: Mus musculus
Source: Rat Genome Database disease ontology annotations
Evidence codes: IMP mutant phenotype; ISO sequence orthology

A syndrome that is characterized by developmental delay and intellectual disability, severely limited or absent speech, and weak muscle tone.

Genes annotated directly (1):
- Ehmt1 (euchromatic histone methyltransferase 1): IMP PMID:19896504; ISO PMID:21538692; ISO PMID:21910222; 1 more

Further genes annotated to more specific terms (13):
Kif16b, Lama5, Myof, Lcn11, Nrdc, Hadhb, Abcc9, Sftpa1, Dsp, Tasp1, Kmt2c, Zmym2, Tbc1d4

Identifier: DOID:0080597
Parent terms: is a intellectual disability; is a congenital heart disease; is a syndrome; is a Craniofacial Abnormalities
Child terms with annotated genes: Kleefstra syndrome 1 (13); Kleefstra syndrome 2 (1)
